# Thiel-Behnke corneal dystrophy

Organism: Rattus norvegicus
Source: Alliance of Genome Resources disease annotations
Evidence codes: IEA electronic annotation

An epithelial-stromal TGFBI dystrophy that is characterized by recurrent erosions and honeycomb-shaped opacification located in the cornea, proteinaceous deposits in the anterior stroma and subepithelium, and progressive early vision loss, and has material basis in autosomal dominant inheritance of heterozygous mutation of transforming growth factor beta-induced gene located in chromosome 5q31.1, which encodes keratoepithelin. Abnormalities lead to increased protein deposition and disruption especially of Bowman's membrane of the cornea.

Associated genes (1):
- Tgfbi (transforming growth factor, beta induced): implicated via orthology, IEA based on TGFBI (Hsa)

Identifier: DOID:0060455
Synonyms: anterior limiting membrane dystrophy type II; CDB2; CDTB; corneal dystrophy honeycomb-shaped; corneal dystrophy of Bowman layer, type II; corneal dystrophy of the Bowman layer, type 2
Parent terms: is a autosomal dominant disease; is a epithelial-stromal TGFBI dystrophy
